Organism: Homo sapiens
Source: miEAA, GO Annotations indirect mature

microRNAs (22):
hsa-miR-1287-5p, hsa-miR-134-5p, hsa-miR-151a-5p, hsa-miR-200a-5p, hsa-miR-200b-5p, hsa-miR-2113, hsa-miR-3118, hsa-miR-3135b, hsa-miR-3164, hsa-miR-335-5p, hsa-miR-4482-3p, hsa-miR-4691-5p, hsa-miR-5010-3p, hsa-miR-5695, hsa-miR-6079, hsa-miR-671-5p, hsa-miR-6792-3p, hsa-miR-6808-3p, hsa-miR-6820-3p, hsa-miR-6828-5p, hsa-miR-7159-3p, hsa-miR-758-3p

microRNA set: cardiogenic plate morphogenesis (GO:0003142)
